neurodevelopmental disorder with spasticity and poor growth
Drosophila melanogaster, Alliance of Genome Resources disease annotations

An autosomal recessive intellectual developmental disorder characterized by axial hypotonia, delayed psychomotor development, poor feeding, and failure to thrive with onset in early infancy that has material basis in homozygous mutation in the UFC1 gene on chromosome 1q23.

Identifier: DOID:0070421
Synonyms: NEDSG; UFC1-RELATED CONDITION
Parent terms: is a autosomal recessive intellectual developmental disorder; is a Growth Disorders; is a Muscle Spasticity
Evidence codes: IEA electronic annotation

Associated genes (1):
- Ufc1 (Ubiquitin-fold modifier conjugating enzyme 1): implicated via orthology, IEA based on UFC1 (Hsa) | implicated, CEC (P{KK107529}unspecified) PMID:26872069
